# 3'-5' DNA/RNA helicase activity

Organism: Nakaseomyces glabratus CBS 138
Source: Gene Ontology annotations
Aspect: molecular function
Evidence codes: IEA electronic annotation

Unwinding of a DNA/RNA duplex in the 3' to 5' direction, driven by ATP hydrolysis.

Genes annotated directly (3):
- CAGL0J06424g: contributes to, IEA
- CAGL0K02431g: contributes to, IEA
- CAGL0M05423g: contributes to, IEA

Identifier: GO:0033679
Synonyms: 3' to 5' DNA/RNA helicase activity; ATP-dependent 3' to 5' DNA/RNA helicase activity; ATP-dependent 3'-5' DNA/RNA helicase activity
Parent terms: is a DNA/RNA helicase activity
